# Tooth Avulsion

Organism: Rattus norvegicus
Source: Rat Genome Database disease ontology annotations
Evidence codes: ISO sequence orthology

Partial or complete displacement of a tooth from its alveolar support. It is commonly the result of trauma. (From Boucher's Clinical Dental Terminology, 4th ed, p312)

Genes annotated directly (1):
- Fzd6 (frizzled class receptor 6): ISO from ClinVar PMID:25741868

Identifier: DOID:9008586
Synonyms: Avulsed Tooth; Tooth Avulsions; Tooth Dislocation; Tooth Dislocations; Tooth Luxation; Tooth Luxations
Parent terms: is a Tooth Injuries
